Set: PDGFR beta pathway
Species: Homo sapiens
Database: Harmonizome dataset WikiPathways Pathways 2024
Link: https://www.wikipathways.org/pathways/WP3972.html
Set type: pathway
Association: protein-pathway associations from curated pathways
Measurement: association by literature curation

Genes (29):
RAF1 STAT5B ELK1 MAP2K1 STAT6 PRKCA STAT3 PIK3CA GRB2 JAK2 MAP2K4 STAT5A JUN PLCG1 PRKCB PDGFRB HRAS EIF2AK2 SRF PIK3R1 STAT1 MAPK8 FOS SOS1 MAP3K1
RASA1 JAK1 MAPK3 SHC1
